GAN (Homo sapiens): relations recorded in MSigDB transcription factor motif sets

GAN has its expression controlled by GTF2A1; GTF2A2; HNF1A; MYB.